Gene set: BCY1
Organism: Saccharomyces cerevisiae
Source: YeastEnrichr library PPI Hubs BioGRID 2018
Set type: interaction partners of the named gene

Genes (92):
- ACO1 (aconitate hydratase ACO1)
- ALA1 (alanine--tRNA ligase)
- ALD4 (aldehyde dehydrogenase (NADP(+)) ALD4)
- ALD6 (aldehyde dehydrogenase (NADP(+)) ALD6)
- ASC1 (40S ribosomal protein RACK1 ASC1)
- ATG5 (Atg5p)
- BCY1 (cAMP-dependent protein kinase regulatory subunit BCY1)
- CAM1 (translation elongation factor EF1B gamma)
- CCR4 (CCR4-NOT core exoribonuclease subunit CCR4)
- CDC1 (putative lipid phosphatase CDC1)
- CDC19 (pyruvate kinase CDC19)
- CKA1 (casein kinase 2 catalytic subunit CKA1)
- COP1 (coatomer subunit alpha)
- CRZ1 (DNA-binding transcription factor CRZ1)
- DHH1 (DExD/H-box ATP-dependent RNA helicase DHH1)
- EFT2 (elongation factor 2)
- ELM1 (serine/threonine protein kinase ELM1)
- ENO2 (phosphopyruvate hydratase ENO2)
- ESS1 (peptidylprolyl isomerase ESS1)
- FAS1 (tetrafunctional fatty acid synthase subunit FAS1)
- FAS2 (trifunctional fatty acid synthase subunit FAS2)
- FBA1 (fructose-bisphosphate aldolase FBA1)
- FKS1 (1,3-beta-D-glucan synthase)
- GAL7 (UDP-glucose:hexose-1-phosphate uridylyltransferase)
- GDB1 (bifunctional 4-alpha-glucanotransferase/amylo-alpha-1,6-glucosidase)
- GDH3 (glutamate dehydrogenase (NADP(+)) GDH3)
- GLC3 (1,4-alpha-glucan branching enzyme)
- GPA1 (guanine nucleotide-binding protein subunit alpha)
- GPH1 (glycogen phosphorylase)
- HSC82 (Hsp90 family chaperone HSC82)
- HSP104 (chaperone ATPase HSP104)
- HSP60 (chaperone ATPase HSP60)
- HTL1 (Htl1p)
- ICL1 (isocitrate lyase 1)
- IDP2 (isocitrate dehydrogenase (NADP(+)) IDP2)
- ILV5 (ketol-acid reductoisomerase)
- IRA2 (Ras GTPase activating protein IRA2)
- LTE1 (mitotic regulator LTE1)
- MEK1 (serine/threonine protein kinase MEK1)
- MET18 (Met18p)
- MSN4 (stress-responsive transcriptional activator MSN4)
- MYO2 (myosin 2)
- NAB2 (mRNA-binding protein NAB2)
- PBS2 (mitogen-activated protein kinase kinase PBS2)
- PDC1 (indolepyruvate decarboxylase 1)
- PET9 (ADP/ATP carrier protein PET9)
- PFK1 (6-phosphofructokinase subunit alpha)
- PGK1 (phosphoglycerate kinase)
- PHO4 (phosphate-sensing transcription factor PHO4)
- PHO85 (cyclin-dependent serine/threonine-protein kinase PHO85)
- PRP43 (DEAH-box ATP-dependent RNA helicase PRP43)
- PTC2 (type 2C protein phosphatase PTC2)
- PTP1 (tyrosine protein phosphatase PTP1)
- PUF2 (Puf2p)
- PYC1 (pyruvate carboxylase 1)
- PYC2 (pyruvate carboxylase 2)
- RNT1 (ribonuclease III)
- RPB2 (DNA-directed RNA polymerase II core subunit RPB2)
- RPC82 (DNA-directed RNA polymerase III subunit C82)
- RPL13A (60S ribosomal protein eL13 RPL13A)
- RPL20A (60S ribosomal protein eL20 RPL20A)
- RPL4A (60S ribosomal protein uL4 RPL4A)
- RPL4B (60S ribosomal protein uL4 RPL4B)
- RPL7B (60S ribosomal protein uL30 RPL7B)
- RPN11 (proteasome regulatory particle lid subunit RPN11)
- RPO21 (DNA-directed RNA polymerase II core subunit RPO21)
- RPS0A (40S ribosomal protein uS2 RPS0A)
- RPS1A (40S ribosomal protein eS1 RPS1A)
- RPS4B (40S ribosomal protein eS4 RPS4B)
- RVS167 (amphiphysin)
- SKI8 (SKI complex subunit WD repeat protein SKI8)
- SNP1 (U1 snRNP complex subunit SNP1)
- SOK2 (Sok2p)
- SPT5 (transcription elongation factor SPT5)
- SRO77 (putative Rab GTPase-binding protein SRO77)
- SRP54 (RNA-binding signal recognition particle subunit SRP54)
- SSA1 (Hsp70 family ATPase SSA1)
- SSB2 (Hsp70 family ATPase SSB2)
- TDH3 (glyceraldehyde-3-phosphate dehydrogenase (phosphorylating) TDH3)
- TIP41 (Tip41p)
- TPK1 (cAMP-dependent protein kinase catalytic subunit TPK1)
- TPK2 (cAMP-dependent protein kinase catalytic subunit TPK2)
- TPK3 (cAMP-dependent protein kinase catalytic subunit TPK3)
- UBC
- UBC7 (E2 ubiquitin-conjugating protein UBC7)
- URA2 (bifunctional carbamoylphosphate synthetase/aspartate transcarbamylase)
- VHS1 (putative serine/threonine protein kinase VHS1)
- VMA2 (H(+)-transporting V1 sector ATPase subunit B)
- YCK1 (serine/threonine protein kinase YCK1)
- YGK3 (serine/threonine protein kinase YGK3)
- YPT53 (Rab family GTPase YPT53)
- ZDS1 (Zds1p)
